# Progenitor cells, Embryos

Organism: Mus musculus
Source: singleCellBase
Tissue: Embryos

Markers, PMID 30787436 (1):
Etv2

Subtypes: Haematoendothelial progenitors
Papers: A single-cell molecular map of Mouse gastrulation and early organogenesis
